Gene list: AMIODARONE-DOWN SARS-COV-2-UP-Cluster-2
Species: Homo sapiens
Database: Enrichr library Enrichr Users Contributed Lists 2020
Set type: gene lists contributed by users
Resource: https://maayanlab.cloud/Enrichr

Genes (21):
BAG6, BBC3, BCAR1, DGKZ, DNM2, FPGS, HSPBP1, ISOC2, LDB1, MED25, PPP6R1, PRRC2A, RBM42, RPL12, RPL18, RPL36, RPL8, RPS27, SEMA4B, UBALD1, ZC3H3
